Organism: Homo sapiens
Source: DisGeNET, all sources
Class: Neoplastic Process

Score 0.1 to 0.3 (10):
TP53, SERPING1, IL16, PTGS1, PTGS2, BAG3, ADGRL4, CPEB1, IDH1, MGMT

Score below 0.1, mostly text-mined (65):
- EGFR (epidermal growth factor receptor)
- IDH2 (isocitrate dehydrogenase (NADP(+)) 2)
- TERT (telomerase reverse transcriptase)
- LOC110806263
- CDKN2A (cyclin dependent kinase inhibitor 2A)
- RNF112 (ring finger protein 112)
- AKT1 (AKT serine/threonine kinase 1)
- ALDH1A3 (aldehyde dehydrogenase 1 family member A3)
- ANGPT1 (angiopoietin 1)
- ANGPT2 (angiopoietin 2)
- ANXA2 (annexin A2)
- CASP8 (caspase 8)
- EZH2 (enhancer of zeste 2 polycomb repressive complex 2 subunit)
- FGF2 (fibroblast growth factor 2)
- FN1 (fibronectin 1)
- CXCR3 (C-X-C motif chemokine receptor 3)
- GPR26 (G protein-coupled receptor 26)
- NDST1 (N-deacetylase and N-sulfotransferase 1)
- IFNB1 (interferon beta 1)
- IGFBP2 (insulin like growth factor binding protein 2)
- MMP9 (matrix metallopeptidase 9)
- PFKFB3 (6-phosphofructo-2-kinase/fructose-2,6-biphosphatase 3)
- PFKFB4 (6-phosphofructo-2-kinase/fructose-2,6-biphosphatase 4)
- PIK3CA (phosphatidylinositol-4,5-bisphosphate 3-kinase catalytic subunit alpha)
- PIK3CB (phosphatidylinositol-4,5-bisphosphate 3-kinase catalytic subunit beta)
- PIK3CD (phosphatidylinositol-4,5-bisphosphate 3-kinase catalytic subunit delta)
- PIK3CG (phosphatidylinositol-4,5-bisphosphate 3-kinase catalytic subunit gamma)
- PPARA (peroxisome proliferator activated receptor alpha)
- PTEN (phosphatase and tensin homolog)
- PLAAT4 (phospholipase A and acyltransferase 4)
- S100A4 (S100 calcium binding protein A4)
- SAI1 (suppression of anchorage independence 1)
- SP1 (Sp1 transcription factor)
- SULT1A1 (sulfotransferase family 1A member 1)
- TRBV20OR9-2 (T cell receptor beta variable 20/OR9-2 (non-functional))
- VEGFA (vascular endothelial growth factor A)
- VEGFC (vascular endothelial growth factor C)
- TNFSF10 (TNF superfamily member 10)
- PROM1 (prominin 1)
- TRIP10 (thyroid hormone receptor interactor 10)
- PDPN (podoplanin)
- IGF2BP2 (insulin like growth factor 2 mRNA binding protein 2)
- FGL2 (fibrinogen like 2)
- SOX21 (SRY-box transcription factor 21)
- WIF1 (Wnt inhibitory factor 1)
- RPL13A (ribosomal protein L13a)
- ADAMTSL4 (ADAMTS like 4)
- DLL4 (delta like canonical Notch ligand 4)
- TUG1 (taurine up-regulated 1)
- TNFRSF19 (TNF receptor superfamily member 19)
- NDRG2 (NDRG family member 2)
- CPEB4 (cytoplasmic polyadenylation element binding protein 4)
- IMMP2L (inner mitochondrial membrane peptidase subunit 2)
- LINGO1 (leucine rich repeat and Ig domain containing 1)
- SPPL3 (signal peptide peptidase like 3)
- SPMIP4 (sperm microtubule inner protein 4)
- LHFPL3 (LHFPL tetraspan subfamily member 3)
- MALAT1 (metastasis associated lung adenocarcinoma transcript 1)
- LINC01194 (long independently transcribed non-coding RNA 1194)
- MIR126 (microRNA 126)
- MIR200C (microRNA 200c)
- MIR93 (microRNA 93)
- MIR328 (microRNA 328)
- MIR744 (microRNA 744)
- H3P10 (H3 histone pseudogene 10)

Disease: Glioblastoma, IDH-Wildtype
UMLS: C1514422
